# guanylyltransferase activity

Organism: Gallus gallus
Source: Gene Ontology annotations
Aspect: molecular function
Evidence codes: IEA electronic annotation

Catalysis of the transfer of a guanylyl group to an acceptor.

Genes annotated directly (2):
- PAPD7 (poly(A) RNA polymerase D7, non-canonical): enables, IEA
- PAPD5 (poly(A) RNA polymerase D5, non-canonical): enables, IEA

Further genes annotated to more specific terms (7):
- A0A8V0WZD0
- FPGT (fucose-1-phosphate guanylyltransferase)
- GMPPB (GDP-mannose pyrophosphorylase B)
- RNGTT (RNA guanylyltransferase and 5'-phosphatase)
- RTCB (RNA 2',3'-cyclic phosphate and 5'-OH ligase)
- THG1L (tRNA-histidine guanylyltransferase 1 like)
- ZBTB8OS (zinc finger and BTB domain containing 8 opposite strand)

Identifier: GO:0070568
Parent terms: is a nucleotidyltransferase activity
Child terms with annotated genes: mannose-1-phosphate guanylyltransferase (GTP) activity (1); RNA guanylyltransferase activity (2); protein guanylyltransferase activity (2); fucose-1-phosphate guanylyltransferase activity (1); GDP-D-glucose phosphorylase activity (1)
